Organism: Homo sapiens
Source: Gene Ontology annotations
Aspect: biological process
Evidence codes: IMP mutant phenotype

Genes annotated directly (1):
- HOGA1 (4-hydroxy-2-oxoglutarate aldolase 1): involved in, IMP PMID:21896830

GO term: oxalate metabolic process
The chemical reactions and pathways involving oxalate, the organic acid ethanedioate.
Identifier: GO:0033609
Synonyms: ethanedioate metabolic process; ethanedioic acid metabolic process; oxalate metabolism; oxalic acid metabolic process
Parent terms: is a dicarboxylic acid metabolic process
